# RMER

Organism: Caenorhabditis elegans
Source: Alliance of Genome Resources curated wild-type expression

Ring motor neuron

Genes expressed here (53):
- abi-1 (SH3 domain-containing protein): (Nematoda Life Stage, immunohistochemistry) PMID:19168673
- acr-14 (AcetylCholine Receptor): (Nematoda Life Stage, in situ reporter) PMID:15780142
- add-1 (Adducin-related protein 1;Class II aldolase/adducin N-terminal domain-containing protein): (Nematoda Life Stage, in situ reporter) PMID:22307086
- ahr-1 (Aryl hydrocarbon receptor protein 1): (Nematoda Life Stage, in situ reporter) PMID:15136141; (Nematoda Life Stage, in situ reporter) PMID:14757639
- alr-1 (Homeobox ARX homolog alr-1): (Nematoda Life Stage, immunohistochemistry) PMID:15790968; (L4 larva Ce, in situ reporter) PMID:32814896
- cam-1 (Tyrosine-protein kinase receptor cam-1): (Nematoda Life Stage, in situ reporter) PMID:20711352; (Nematoda Life Stage, in situ reporter) PMID:10556063
- ceh-100 (Homeobox domain-containing protein): (L4 larva Ce, expression assay) PMID:32814896
- ceh-21 (Homeobox protein ceh-21): (L4 larva Ce, in situ reporter) PMID:32814896
- ceh-27 (Homeobox domain-containing protein): (L4 larva Ce, in situ reporter) PMID:32814896
- ceh-30 (Homeobox protein ceh-30): (L4 larva Ce, in situ reporter) PMID:32814896
- ceh-32 (Homeobox protein ceh-32): (L4 larva Ce, expression assay) PMID:32814896
- ceh-38 (Homeobox protein ceh-38;One cut domain family member): (L4 larva Ce, in situ reporter) PMID:32814896
- ceh-39 (Homeobox protein ceh-39): (L4 larva Ce, in situ reporter) PMID:32814896
- ceh-41 (Homeobox domain-containing protein): (L4 larva Ce, in situ reporter) PMID:32814896
- ceh-44 (Homeobox protein cut-like ceh-44): (L4 larva Ce, expression assay) PMID:32814896
- ceh-48 (One cut domain family member): (L4 larva Ce, in situ reporter) PMID:32814896
- ceh-5 (Homeobox protein ceh-5): (Nematoda Life Stage, in situ reporter) PMID:32601060
- ceh-58 (Homeobox domain-containing protein): (L4 larva Ce, expression assay) PMID:32814896
- ceh-74 (Homeobox domain-containing protein): (L4 larva Ce, in situ reporter) PMID:32814896
- ceh-82 (Homeobox domain-containing protein): (L4 larva Ce, in situ reporter) PMID:32814896
- ceh-88 (Homeobox domain-containing protein): (L4 larva Ce, in situ reporter) PMID:32814896
- ckr-1 (G-protein coupled receptors family 1 profile domain-containing protein): (Nematoda Life Stage, in situ reporter) PMID:35139370
- clh-6 (Chloride channel protein): (Nematoda Life Stage, in situ reporter) PMID:11165764
- dsh-1 (DiSHevelled related): (Nematoda Life Stage, in situ reporter) PMID:20711352
- exc-7 (RRM domain-containing protein): (newly molted young adult hermaphrodite Ce, expression assay) PMID:32550450
- glr-1 (Glutamate receptor 1): (Nematoda Life Stage, in situ reporter) PMID:33378642; (Nematoda Life Stage, expression assay) PMID:7477294
- glr-4 (GLutamate Receptor family (AMPA)): (Nematoda Life Stage, in situ reporter) PMID:33378642
- glr-5 (GLutamate Receptor family (AMPA)): (Nematoda Life Stage, in situ reporter) PMID:11222641
- gpla-1 (Bursicon): (Nematoda Life Stage, in situ reporter) PMID:37409228
- gplb-1 (Glycoprotein hormone subunit beta domain-containing protein): (Nematoda Life Stage, in situ reporter) PMID:37409228
- lim-6 (LIM/homeobox protein lim-6): (Nematoda Life Stage, in situ reporter) PMID:10068647; (L4 larva Ce, in situ reporter) PMID:32814896
- lim-7 (LIM/homeobox protein lim-7): (L4 larva Ce, in situ reporter) PMID:32814896
- lin-41 (Protein lin-41): (Nematoda Life Stage, expression assay) PMID:35622497
- madd-4 (Protein madd-4): (Nematoda Life Stage, in situ reporter) PMID:22014523
- mod-1 (Serotonin-gated chloride channel mod-1): (Nematoda Life Stage, in situ reporter) PMID:23023001
- msi-1 (RNA-binding protein Musashi homolog 1): (Nematoda Life Stage, in situ reporter) PMID:24630719
- nmr-1 (LITAF domain-containing protein): (Nematoda Life Stage, in situ reporter) PMID:33378642
- ntr-2 (Nematocin receptor 2): (Nematoda Life Stage, in situ reporter) PMID:23112335
- odr-2 (Homolog of Odr-2 (Two);Protein quiver;Protein sleepless): (Nematoda Life Stage, in situ reporter) PMID:11139503
- rig-4 (Protein sidekick homolog): (Nematoda Life Stage, in situ reporter) PMID:19341471
- rig-6 (Contactin rig-6): (Nematoda Life Stage, in situ reporter) PMID:19341471
- ser-2 (G-protein coupled receptors family 1 profile domain-containing protein;Tyramine receptor Ser-2): (Nematoda Life Stage, in situ reporter) PMID:14568548; (Nematoda Life Stage, in situ reporter) PMID:15569254; 1 more
- snf-11 (Transporter): (Nematoda Life Stage, immunohistochemistry) PMID:16641366; (Nematoda Life Stage, in situ reporter) PMID:16641366; 2 more
- sox-2 (HMG box domain-containing protein;Transcription factor sox-2): (Nematoda Life Stage, RNA in situ) PMID:26153233; (Nematoda Life Stage, in situ reporter) PMID:26341465
- srab-4 (Serpentine Receptor, class AB (Class A-like)): (Nematoda Life Stage, in situ reporter) PMID:15618405
- srg-14 (Serpentine receptor class gamma-14): (Nematoda Life Stage, in situ reporter) PMID:29293491
- unc-25 (Glutamate decarboxylase;Glutamate decarboxylase 1): (Nematoda Life Stage, in situ reporter) PMID:10414952; (Nematoda Life Stage, in situ reporter) PMID:9880574; 4 more
- unc-46 (Lysosome-associated membrane glycoprotein 5): (Nematoda Life Stage, in situ reporter) PMID:33378642; (Nematoda Life Stage, in situ reporter) PMID:27740909
- unc-47 (Vesicular GABA transporter): (Nematoda Life Stage, in situ reporter) PMID:9349821; (Nematoda Life Stage, in situ reporter) PMID:10414952; 1 more
- unc-7 (Innexin;Innexin unc-7): (Nematoda Life Stage, in situ reporter) PMID:19621339
- unc-9 (Innexin;Innexin unc-9): (Nematoda Life Stage, in situ reporter) PMID:19621339
- wrk-1 (Ig-like domain-containing protein): (Nematoda Life Stage, in situ reporter) PMID:19341471
- zag-1 (Zinc finger E-box-binding homeobox protein zag-1): (L4 larva Ce, in situ reporter) PMID:32814896; (Nematoda Life Stage, in situ reporter) PMID:30291162

Identifier: WBbt:0005023
Parent terms: is a RME; is a head neuron; part of anterior ganglion (post)
